FLOT2 (Homo sapiens): relations recorded in MSigDB transcription factor motif sets

FLOT2 has its expression controlled by CEBPB; MAF; SP1; TFCP2.